system development
Homo sapiens, Harmonizome dataset GO Biological Process Annotations 2015

The process whose specific outcome is the progression of an organismal system over time, from its formation to the mature structure. A system is a regularly interacting or interdependent group of organs or tissues that work together to carry out a given biological process. (Gene Ontology, GO_0048731)

Link: http://amigo.geneontology.org/amigo/term/GO:0048731
Set type: biological process

Genes (682):
ACD, ACHE, ACP2, ACTL6A, ACTL6B, ACVR1, ACVR1B, ACVR2A, ACVR2B, ACVRL1, ADAM22, ADAM23, ADAMTS4, ADGRA2, ADGRB1, ADGRB2, ADGRV1, ADORA1, ADORA2A, AEBP1, AHI1, AHSG, AK8, ALDH3A2, ALDH5A1,
ALPL, ALX4, AMH, ANGPT1, ANGPT2, ANKH, ANP32B, APAF1, APBA1, APBA2, APLP1, APOB, AQP1, ARHGAP26, ARID1B, ARNT2, ARSA, ARSB, ARSL, ARTN, ASB1, ASCL1, ASIC2, ATN1, ATOH1,
ATOH8, ATXN10, ATXN3, AVIL, AXL, B3GNT5, B9D1, BAK1, BARX1, BAX, BCAN, BDNF, BEX1, BGLAP, BMP1, BMP2, BMP3, BMP4, BMP5, BMP6, BMP7, BMP8B, BMPR1B, BMPR2, BPNT1,
BTD, BZW2, CABLES1, CACNA1S, CAMK2G, CBLN1, CDH11, CDKN1C, CELSR1, CELSR2, CER1, CHD7, CHERP, CHRD, CHRM1, CHRM2, CHRM3, CHRNA3, CHST8, CLEC3A, CLEC3B, CLN8, CMKLR1, CNMD, CNTFR,
CNTN3, CNTN4, CNTN6, CNTNAP2, COL10A1, COL11A2, COL12A1, COL19A1, COL1A1, COL1A2, COL2A1, COL3A1, COL5A2, COL9A2, COMP, COX7B, CPLX2, CPNE6, CRB2, CRIM1, CRMP1, CSGALNACT1, CSK, CSPG5, CTF1,
CTNNB1, CXCL1, CYP26A1, CYP26C1, CYP46A1, DCLK1, DCTN1, DCX, DEAF1, DHCR24, DLG1, DLG2, DLG3, DLG4, DLK1, DLL3, DLX1, DLX5, DLX6, DMBX1, DMRT2, DNAAF11, DNAJC19, DNER, DOC2A,
DOK4, DOK5, DPF1, DPF3, DPYSL2, DPYSL4, DPYSL5, DRP2, DSCAM, DSCAML1, DSPP, DYRK1A, EBP, ECE1, EDNRA, EDNRB, EFNA5, EFNB3, EGR2, EGR3, EIF2AK3, EIF2B2, ELAVL3, ELP3, EMX2,
EN1, ENC1, EP300, EPHA2, EPHB2, EPHB3, ERBB2, ERBB3, ERBB4, ERRFI1, ESR1, ESR2, ESS2, ETS2, EVC, EVL, EXT1, EXTL1, EYA1, FABP7, FBN1, FBXW7, FEZ1, FEZ2, FGF11,
FGF12, FGF13, FGF14, FGF17, FGF18, FGF19, FGF2, FGF5, FGF8, FGF9, FGFR1, FGFR3, FGFRL1, FKTN, FLT4, FMR1, FOS, FOXB1, FOXC1, FOXF1, FOXF2, FRZB, FST, FUT9, FYN,
FZD9, GABRA4, GAL, GATA2, GATA3, GBX2, GDA, GDF10, GDF11, GDF3, GDNF, GFRA2, GFRA3, GIP, GJA5, GJB1, GJB2, GLI2, GLIS2, GLRB, GMFB, GNA11, GNAQ, GNG8, GPM6B,
GPSM1, GRHL3, GRIK1, GSK3A, GSS, GSTP1, HAND2, HAPLN1, HAPLN2, HAPLN3, HAPLN4, HDAC4, HELT, HES1, HES4, HES6, HES7, HEXB, HIF1A, HLX, HOXA10, HOXA11, HOXA13, HOXA9, HOXB9,
HOXC10, HOXC5, HOXC6, HOXD1, HOXD12, HOXD13, HPCAL4, HSD17B3, HYDIN, ID1, ID3, IFT140, IFT25, IFT88, IGF1, IGF2, IGFBP4, IGSF8, IHH, IL1RAPL2, IL3, INHA, INHBA, INSC, INTU,
ISL1, ITGA6, ITGB4, ITM2B, JAG1, JAG2, JARID2, JRKL, KALRN, KCNJ1, KCNQ1, KCNQ2, KIAA1217, KIF26A, KIF27, KIF2A, KIF7, KIFBP, KLF10, KLK6, L1CAM, LECT2, LGALS3, LGI1, LGR4,
LHCGR, LHX1, LIF, LIG4, LIMK1, LINC01587, LOC100653061, LRCH4, LSAMP, LY6H, LYN, MAB21L2, MAFK, MAL, MAP1S, MAPK9, MARK4, MATN3, MBD5, MBNL1, MBOAT7, MBP, MBTD1, MDK, MECOM,
MECP2, MEF2C, MEF2D, MEPE, MERTK, MMP9, MNAT1, MOBP, MOG, MPPED2, MSI1, MTR, MYLIP, MYT1, MYT1L, NAB2, NAGLU, NAIP, NCAN, NCKAP1, NCOA3, NDN, NDP, NDUFS6, NDUFV2,
NELL1, NES, NEURL1, NEUROD2, NEUROG1, NEUROG3, NEXMIF, NF1, NFASC, NGF, NGFR, NHEJ1, NHLH1, NHLH2, NINJ1, NINJ2, NKX2-5, NKX2-6, NKX3-1, NKX3-2, NLGN1, NME1, NME5, NMUR2, NODAL,
NOG, NOTCH2, NPAS1, NPAS2, NPR3, NPTX1, NR2C2, NR2E1, NRCAM, NRG1, NRGN, NRN1, NRN1L, NRSN1, NRTN, NTF3, NTRK1, NUMBL, NXN, ODAD2, OLFM1, ONECUT1, ONECUT3, OPHN1, OSM,
OSR1, OSR2, P2RX5, PAFAH1B3, PAPSS1, PAPSS2, PAX1, PAX2, PAX5, PAX6, PAX7, PAX8, PBX1, PCDH1, PCDHA1, PCDHA10, PCDHA11, PCDHA2, PCDHA3, PCDHA4, PCDHA5, PCDHA6, PCDHA7, PCDHA8, PCDHAC1,
PCDHAC2, PCDHB11, PCDHB12, PCDHB15, PCDHB2, PCDHB3, PCDHB4, PCDHB6, PCP4, PCSK2, PCSK5, PDGFC, PDGFRA, PDGFRB, PDPN, PDX1, PHACTR4, PHEX, PHF10, PHOX2A, PHOX2B, PIK3CA, PITX1, PKD1, PKDCC,
PLEKHA5, PLPPR1, PLXNA2, PLXNA4, PMP22, POFUT1, POFUT3, POGLUT1, POSTN, POU3F3, POU4F1, POU6F2, PPP1R17, PPP2R5D, PPT1, PRDX1, PRELP, PRKN, PRLH, PROP1, PRPS1, PSPN, PTCH1, PTEN, PTH,
PTH1R, PTHLH, PTN, PTPN11, PTPRZ1, PTS, PURA, RAB26, RAI1, RAPGEF2, RAPGEF5, RAPGEFL1, RASSF2, RBM45, RBP4, RCAN1, RELN, RET, RFNG, RGS9, RIC8A, RIPPLY3, RNF103, RO60, ROBO1,
ROBO2, ROM1, RPL38, RPS6KA3, RPS6KA6, RUNX1, RXRG, S100B, SCN2B, SCN3B, SCN8A, SCRG1, SCX, SDCBP2, SDHA, SEC63, SEMA3A, SEMA3D, SEMA4F, SEMA4G, SEMA5A, SEMA5B, SEMA6A, SEMA6B, SEMA6D,
SERP1, SERPINI1, SH2B2, SH3GL1, SH3GL2, SH3GL3, SH3PXD2B, SHC3, SHH, SHOX, SHOX2, SIAH1, SIGMAR1, SIM1, SIM2, SIX1, SIX4, SLC35D1, SLC4A10, SLC7A5, SLITRK5, SMAD3, SMARCA2, SMARCB1, SMARCC1,
SMARCD1, SMARCE1, SMO, SMPD1, SNTG2, SOX10, SOX11, SOX14, SOX17, SOX18, SOX2, SOX3, SOX4, SOX8, SOX9, SP1, SP2, SP3, SPATA22, SPEF2, SPEG, SPG7, SPOCK1, SPP2, SRC,
SRD5A2, SRRM4, SSPOP, ST8SIA2, ST8SIA4, STAT3, STK11, STK3, STK4, STMN3, STRA6, SUFU, SULF1, SULF2, SZT2, TAGLN3, TAPT1, TBCB, TBX1, TBX3, TBXT, TCF21, TCOF1, TEAD4, TENM1,
TEX15, TFAP2A, TFAP2B, TGFBR1, THOC6, TIMM8A, TIMP2, TIMP4, TLE5, TLL1, TLX1, TLX2, TLX3, TMEM41B, TMOD2, TNFRSF11B, TP53BP2, TP63, TPP1, TRAPPC2, TRIM3, TRPC5, TRPS1, TSHR, TTC21B,
TTLL7, TYRO3, UBE2Q1, UFD1, UGT8, ULK4, USP1, UTP11, VCAN, VDR, VEGFA, VLDLR, VPS13A, WDPCP, WDR19, WDR5, WFIKKN1, WFIKKN2, WNT11, WNT5A, WNT8B, WNT9A, WNT9B, WT1, WWP1,
XRCC4, ZBTB16, ZC4H2, ZEB2, ZFAND5, ZFP57, ZNF423
